Organism: Xenopus laevis
Source: Xenbase phenotype annotations

Genes whose perturbation gives this phenotype (2):
- raf1.L (Raf-1 proto-oncogene, serine/threonine kinase L homeolog): mRNA injection PMID:37066513
- raf1.S (Raf-1 proto-oncogene, serine/threonine kinase S homeolog): mRNA injection PMID:37066513

Phenotype: abnormal mesoderm
Abnormality of mesoderm.
Identifier: XPO:0100105
Synonyms: abnormality of mesoderm
